microRNA set: positive regulation of myotube differentiation (GO:0010831)
Species: Mus musculus
Database: miEAA, GO Annotations mature

microRNAs (4):
- mmu-miR-133a-3p
- mmu-miR-1a-3p
- mmu-miR-133b-3p
- mmu-miR-206-3p
